Gene set: decreased hepatocyte number
Species: Mus musculus (genes given as human orthologs)
Database: Harmonizome dataset MPO Gene-Phenotype Associations
Description: fewer than normal number of parenchymal liver cells (Mammalian Phenotype Ontology, MP_0000606)
Link: http://www.informatics.jax.org/searches/Phat.cgi?id=MP:0000606
Set type: phenotype
Association: gene-phenotype associations from phenotyping studies of knockout mice
Measurement: association by various assays depending on phenotype

Genes (15):
- LRP1 (LDL receptor related protein 1)
- IQGAP2 (IQ motif containing GTPase activating protein 2)
- JARID2 (jumonji and AT-rich interaction domain containing 2)
- SCP2 (sterol carrier protein 2)
- PROS1 (protein S)
- ADA (adenosine deaminase)
- RB1 (RB transcriptional corepressor 1)
- RB1CC1 (RB1 inducible coiled-coil 1)
- BIRC6 (baculoviral IAP repeat containing 6)
- AKT1 (AKT serine/threonine kinase 1)
- NCOA6 (nuclear receptor coactivator 6)
- ATF4 (activating transcription factor 4)
- MDK (midkine)
- MAP2K4 (mitogen-activated protein kinase kinase 4)
- CEBPA (CCAAT enhancer binding protein alpha)
